hoxa10
Homo sapiens, Harmonizome dataset GeneRIF Biological Term Annotations

homeobox A10. In vertebrates, the genes encoding the class of transcription factors called homeobox genes are found in clusters named A, B, C, and D on four separate chromosomes. Expression of these proteins is spatially and temporally regulated during embryonic development. This gene is part of the A cluster on chromosome 7 and encodes a DNA-binding transcription factor that may regulate gene expression, morphogenesis, and differentiation. More specifically, it may function in fertility, embryo viability, and regulation of hematopoietic lineage commitment. Alternatively spliced transcript variants have been described. Read-through transcription also exists between this gene and the downstream homeobox A9 (HOXA9) gene. [provided by RefSeq, Mar 2011] (NCBI Entrez Gene Database, 3206)

Set type: biological term
Association: gene-biological term associations from literature-supported statements describing functions of genes
Measurement: association by literature curation

Genes (39):
PROK1 PHGDH MIR135A1 NUP98 GABRP KMT2A PRL HOXA13 PGR FOXO1 SPAST EDNRA HOXB4 ITGB3 MMP3 ARIH2 IFNG SIRT2 KAT2B MEIS1 EMX2 HOXA9 NSD1 HOXA10 CDX4
INHBA ID2 HOXA11 HOXA7 HOXB3 TGFB2 SFRP4 CGA IGFBP1 HDAC2 CYBB VSX2 MIR196B WT1
